# F5

Organism: Homo sapiens
Source: miEAA, miRTarBase mature

microRNAs (4):
hsa-miR-323a-3p hsa-miR-155-5p hsa-miR-634 hsa-miR-5585-5p
